Organism: Pseudomonas aeruginosa PAO1
Source: Gene Ontology annotations
Aspect: molecular function
Evidence codes: IBA biological aspect of ancestor; IEA electronic annotation

Genes annotated directly (2):
- pncB2: enables, IEA; IBA
- pncB1: enables, IEA; IBA

GO term: nicotinate phosphoribosyltransferase activity
Catalysis of the reaction: nicotinate + 5-phospho-alpha-D-ribose 1-diphosphate + ATP + H2O = nicotinate beta-D-ribonucleotide + ADP + phosphate + diphosphate.
Identifier: GO:0004516
Parent terms: is a ligase activity, forming carbon-nitrogen bonds
